Endogenous gut peptide (EGP)
Therapeutic Target Database, clinical trial target



Drugs by highest clinical status
Phase 2: GSK2890457 (modulator)
